Foot-and-mouth disease virus A22/550/Azerbaijan/65: curated Gene Ontology annotations
Source: UniProt-GOA
Evidence codes: IDA direct assay; ISS sequence or structural similarity

IRES-dependent viral translational initiation (biological process, GO:0075522)
- P49303 (Genome polyprotein): involved in, IDA PMID:25268112

positive stranded viral RNA replication (biological process, GO:0039690)
- P49303: involved in, ISS

symbiont-mediated activation of host autophagy (biological process, GO:0039520)
- P49303: involved in, ISS

symbiont-mediated suppression of host translation initiation (biological process, GO:0039606)
- P49303: involved in, ISS

ribonucleoside triphosphate phosphatase activity (molecular function, GO:0017111)
- P49303: enables, ISS

host cell cytoplasm (cellular component, GO:0030430)
- P49303: located in, ISS

host cell endoplasmic reticulum membrane (cellular component, GO:0044167)
- P49303: located in, ISS

host cell nucleus (cellular component, GO:0042025)
- P49303: located in, ISS
